19026495-table1
Homo sapiens, Harmonizome dataset GeneSigDB Published Gene Signatures

Study: PMID:19026495
Link: http://genesigdb.org/genesigdb/signaturedetail.jsp?signatureId=19026495-table1
Set type: PubMedID
Association: gene-PubMedID associations by PubMedID of publication reporting gene signature
Measurement: association by data aggregation

Genes (14):
AR, CEACAM1, EEF1A1, FOLH1, KLK2, KLK3, NOS3, OPHN1, PCA3, PPBP, SRD5A2, TGM4, TP53, VDR
